Organism: Homo sapiens
Source: Enrichr library PhenGenI Association 2021
Set type: genes mapped to variants associated with a trait
Resource: https://www.ncbi.nlm.nih.gov/gap/phegeni

Genes (30):
- ACTBL2 (actin beta like 2)
- ADCY5 (adenylate cyclase 5)
- ADRB1 (adrenoceptor beta 1)
- C19orf18 (chromosome 19 open reading frame 18)
- CDKAL1 (CDKAL1 threonylcarbamoyladenosine tRNA methylthiotransferase)
- CENPM (centromere protein M)
- DCC (DCC netrin 1 receptor)
- DNAJC15 (DnaJ heat shock protein family (Hsp40) member C15)
- DPP10 (dipeptidyl peptidase like 10)
- DPP10-AS3 (DPP10 antisense RNA 3)
- ECI2 (enoyl-CoA delta isomerase 2)
- HMGA2 (high mobility group AT-hook 2)
- KCNV2 (potassium voltage-gated channel modifier subfamily V member 2)
- KLF3P2 (KLF3 pseudogene 2)
- LCORL (ligand dependent nuclear receptor corepressor like)
- LINC00841 (long independently transcribed non-coding RNA 841)
- LINC00880 (long independently transcribed non-coding RNA 880)
- LOC102724605
- MIR489 (microRNA 489)
- NPM2 (nucleophosmin/nucleoplasmin 2)
- PGAM1P1 (phosphoglycerate mutase 1 pseudogene 1)
- PSMC1P11 (proteasome 26S subunit, ATPase 1 pseudogene 11)
- RPL19P19 (ribosomal protein L19 pseudogene 19)
- RPS27P17 (ribosomal protein S27 pseudogene 17)
- RPS8P3 (ribosomal protein S8 pseudogene 3)
- SLC2A4 (solute carrier family 2 member 4)
- TENM4 (teneurin transmembrane protein 4)
- VLDLR (very low density lipoprotein receptor)
- ZDHHC4P1 (ZDHHC4 pseudogene 1)
- ZNF470 (zinc finger protein 470)

Gene list: Birth Weight
